# epidermal growth factor receptor binding

Organism: Caenorhabditis elegans
Source: Gene Ontology annotations
Aspect: molecular function
Evidence codes: IBA biological aspect of ancestor; IEA electronic annotation; IPI physical interaction

Binding to an epidermal growth factor receptor.

Genes annotated directly (1):
- sem-5 (Sex muscle abnormal protein 5): enables, IPI with UniProtKB:P00533 (has input let-23) PMID:8305738; IBA; IEA

Identifier: GO:0005154
Synonyms: EGF receptor binding; EGFR binding; TGF-alpha receptor binding; TGFalpha receptor binding; transforming growth factor alpha receptor binding
Parent terms: is a growth factor receptor binding
